Organism: Homo sapiens
Source: Harmonizome dataset CCLE Cell Line Gene Expression Profiles
Set type: cell line
Association: gene-cell line associations by differential expression of gene across cell lines
Measurement: gene expression by microarray

High expression (721):
ITGAL, DCANP1, UTF1, LOC90834, WAS, KCNK10, SPI1, ZNF526, ABHD15, SYMPK, MBD3, NKAPP1, BAX, FKBP8, BCL2L10, KHSRP, PLPPR3, PARP8, ZBTB7A, MAP2K7, PPP6R1, SLC44A1, FOXP1-IT1, HNRNPUL1, TONSL,
CARD9, MYPOP, MAN2B1, ABCA2, ADISSP, VENTX, SUSD1, LOC643072, DOT1L, RPS6KA4, STXBP2, SPPL2B, MS4A6A, KCNE5, TIFAB, TASL, KCNN2, ADGRA2, PARVG, CHCT1, POLD1, TMEM102, TELO2, ZNF787, REX1BD,
PLPPR2, ZEB2, EMB, CIDEB, NUP62, CLTCL1, PIP5K1C, HNRNPU, PITX1, MKNK1, FAM78A, ADAT3, MUM1, LMNB1, SNRNP70, B3GNT7, SFMBT2, ANP32A-IT1, LILRA1, CLEC10A, BTBD2, BAZ2B, DOK2, CLEC11A, TYROBP,
RASSF1, STK11, CFAP119, EXOC3, LENG9, GMIP, LOC100506882, ADCY9, BLOC1S3, ZNF628, RRN3P2, TGM5, LGALS9, GALK1, PRMT7, MAZ, INTS5, MAU2, PGLS, TRIR, ARHGAP4, ERICH4, DNAAF9, RPS6KA1, PRKCD,
SFXN3, AKAP8, OSBPL5, PNPLA6, DENND1C, ZNF276, LRCH4, ARHGEF1, EML3, FAM32A, SLC75A1, GLI4, AP1M1, FRY-AS1, TMEM121B, REXO1, MYO1G, CSNK1G2, MLLT1, ATP5F1D, DPP7, ZNF516, MEF2D, IRF2BP1, TRPM2,
GAMT, TYK2, DENND3, CENPT, GRB2, LAMP5, HMX2, GHDC, LIG1, NAV3, SAFB2, ZNF763, JUND, CFD, SLC66A2, MYO1F, MEFV, TSKS, LOC100294362, PPP1R27, PRR22, IRAK3, ZNF169, ANAPC2, LRRC25,
STK32C, HCK, PPP1R12C, FBXL19, ZNF324B, SIRPB2, NCKAP1L, PDE3B, LIFR-AS1, SHISA7, KIAA0930, RNF166, ST3GAL3, TRAPPC5, RFX2, MYBPH, KCNAB2, BRD4, IL17RA, PIWIL4, ZFP36L2, ZNF524, KIF17, AZU1, MS4A4A,
PLCB2, LTC4S, CIB3, BCKDHA, CLASRP, GYS1, PRTN3, LINC00477, NEUROG3, MAST3, MMP25, FLT3, TCIRG1, CHMP7, MRE11, UBALD1, IRF8, ZBTB33, PHF10, DGKZ, MYO7A, SIGLEC7, TREM2, PAN3-AS1, SLC66A1,
LOC100506585, LENG8, TTLL12, FUT7, LILRB4, CEBPA, ADGRF2P, GBGT1, P2RX1, LRRC8C, RREB1, SATB1, INO80D, PTPN6, CABIN1, LOC100288152, TIPE2, ZNF784, AP5B1, LOC151174, TPGS1, ADCK5, MS4A3, LOC339975, GRAMD4,
DAZAP1, SNAI3, AFF1, SLC38A10, APOBR, CD300LF, CIC, CAPN15, CSF1R, SHKBP1, SLAMF8, PEX6, NOD2, NUDT18, PREB, MOB3A, LAIR1, CACTIN, PYCARD, CD4, NKD2, CEACAM4, CHERP, TAOK2, DOHH,
TTTY14, TOP1MT, KLF16, NRROS, OPA3, RHOG, ATG13, DENND10P1, SRCAP, FBXL20, MAP1S, ZFAND2B, CC2D1A, SPEF2, C12orf56, FZR1, MIER2, LILRB2, PRR14, GPR88, JOSD2, LPAR4, SERPINI2, SPN, CD33,
CD101, TRIM28, LMO2, PYDC1, NAA80, ACOX3, GNA15, ABCD1, LST1, ERCC2, C19orf25, THOP1, TLR2, UBP1, RAVER1, VRK3, FES, ATAD3A, PIK3R5, CTDP1, XAB2, CYTH4, ABCB10, CCDC78, OAZ1,
LOC100506388, P2RY2, HDAC10, AP2A1, ADGRG5, C1orf162, IRF3, CARD8, CCAR1, SF1, ORAI3, NXF3, MICAL1, UPK3A, PHLPP1, STAC3, CCR2, TGFB1, RARA, RELL2, MAP2K2, FGL2, PABPC3, CCL23, SLC25A19,
TBC1D10B, HYAL3, PRPF8, RFLNB, NDUFA13, MT1G, USP48, RNASE3, TRABD, RAB3D, ZNF438, INPP5D, MIR646HG, ZNF574, RHOXF1, TMEM259, LTB4R, GTF2F1, NCF4, OSCAR, SIGLEC5, LOC339352, SARS2, SPNS3, ELANE,
FCAMR, WDR49, DCAF15, CILP2, NCKIPSD, MOSPD3, TRMT2A, IL18BP, ATP13A1, FAAP100, CALM3, SUPT5H, SNX32, APEX1, MLC1, C1QTNF9, COPE, FNDC10, MS4A14, MATK, DMAC2, ALDH16A1, GNAI2, DEPDC5, EMILIN2,
ZZEF1, GFI1, TRPM4, HPD, CCR5, MCAT, SH3BP1, LYST, CXCR2, CYBC1, RECQL4, ERP29, ARFGAP2, DNM2, ZNF557, DOCK8-AS1, AK2, PASK, PKN1, FARSA, RAD23A, APBB1, SIRPD, TRIM35, U2AF2,
HCST, SELENOO, CFP, ALOX12, MTF1, MEPCE, JRK, ANP32CP, MCEMP1, FCGR3B, LOC100507562, TOR2A, ZBTB48, LOC100506730, MVB12B, BCKDK, MXI1, SH3BP2, DPEP2, PTPN7, GPR20, ZGLP1, IRX3, SUV39H1, FRY,
TRIM65, NFAM1, UBXN11, MED13L, BAHCC1, CGREF1, RASGRP2, MED25, ATRN, CHD8, VAMP8, NLRP3, SLC27A1, TAF5, PGP, RNASE2CP, TAOK3, SMG9, FOXP2, TMEM170B, HOOK3, TTC7A, CCDC88B, MRI1, ANKRD13D,
OCEL1, NSMAF, IRF2BP2, PSD4, PLD4, ZC3H4, CACNA2D4, TMEM86B, RUNX1, SLX4, SIGLEC17P, CCDC106, ZC3H3, TNFRSF1B, ZNF230, APAF1, ELF1, NDUFA3, SYK, PRR12, NCLN, TAB1, HIRA, CSMD3, USP20,
MAF1, ART1, PTOV1, SLC25A10, HORMAD1, RNASE2, LONP1, SEMA3G, PCP2, SLC39A3, LOC100507600, HAL, PSMA8, ELL, LYZ, ASGR2, MIDN, ARHGAP45, CTSG, STAR, MTMR14, LAMTOR2, RPL36, TPP1, CLPP,
GMEB1, SLC33A2, COL24A1, FOXJ3, ANKRD18A, PCSK4, CCR1, MACROH2A1, ARHGAP33, HELB, R3HCC1, SLC25A1, SF3A2, FBXO24, PRKY, BMP10, RNF40, PTK2B, AIF1, SPART, KCNK4, OPN3, ZNF285, LGALS12, ZNF564,
HDGFL2, CNOT3, XRCC3, PYGL, UBA7, CSF3R, WNT10B, ETV6, SUGP2, SERPINB8, FRAT1, SMYD3, TMEM53, IFNA1, STK11IP, S1PR3, BIN2, SIPA1, CD300C, STAT6, SPTLC2, RNASE6, IL12RB1, APBA1, SIGLEC9,
PTEN, ACTMAP, ELOVL3, KRI1, LINC00311, ZNF417, PIGQ, BLTP2, RNF123, GRIN2D, LINC00685, EEF2, C3orf62, IGFLR1, RNF126, PLD6, CCDC9, PTGIR, SNHG3, PRRC2A, SLC36A1, WDR18, OLIG1, BRD3, MSANTD1,
AKR7A2, CLEC12A, D2HGDH, ZSCAN5A, CCDC22, ZNF646, MADD, HLX, MCM4, IRF5, CST3, RNH1, TNFSF13B, NDST2, LILRA2, DDX49, ISL2, EEF2K, ZNF430, TMEM266, VPS26B, CHAF1A, CCR6, ADCY7, PAK2,
CCT8, CRYBB1, PIK3CD, C16orf86, WDR37, FBXL6, SLC17A9, POLR2A, TARBP1, ACADVL, GAK, HCLS1, MPEG1, MT1F, USP4, NUDT7, ZNF843, COLGALT1, PRG2, PAN3, CELF2, ARID3A, ARMC6, EIF3A, P4HB,
CD180, PPP1R10, RILPL2, FBRS, SIRPB1, TSPO, EIF5B, MCMDC2, LOC284837, MPG, VASP, ARHGAP9, NPHP4, ROGDI, ORAI1, SNRPA, MS4A7, ZNF143, TVP23C, ZNF473, SAMD4B, SLC28A3, LOC729296, SRRM5, RGS19,
SLC19A1, CX3CR1, ANKLE1, DPP9, SLC15A2, SUGP1, CNTRL, ARRB2, BORCS8, TTC28, UNC13D, SLC27A5, ANKRD17, EIF3K, PIH1D1, PYCR3, HEATR3, CORO7, MRTFA, KLF1, WDR5, MYB, KDM2B, GNL3L, EP300,
CPEB2, FLJ37035, NSD3, LIMD2, ZNF579, ZMYM6, UBA52, LOC143188, TRAF7, IL2RA, ARHGEF3, ERICH1, DIPK1C, ABR, RAB11B, ACAP3, QTRT1, GPI, ACADS, SNRNP25, GCDH, OR5K1, HCFC1, MAMDC4, ZSCAN22,
TACC3, CTDNEP1, RASAL3, NAGA, CLEC4M, CPSF1, GRWD1, C16orf54, R3HDM4, NKAPL, PLAC8, FCER1G, RUNX3, MRPL33, LOC100505776, MFSD1, CBFA2T3, GGT5, MGRN1, C19orf48P, ZNF576

Low expression (211):
TCEAL1, GOT1, SPATS2, XKR4, LPGAT1, MTFMT, PDE8A, FAM66C, COX20, FBXO21, GNA11, PFN2, SRD5A1, EIF2AK2, PPM1J, GLTP, NAGK, SNTB2, LOC730101, TSPAN9, NDP, PPY, KLHL27, ADGRA1, SGPP1,
RUFY3, SNX25, TMEM134, TSC22D2, TEAD1, ARRDC3, TMEM237, NEDD4L, PLA2G12A, CHST12, ZNF112, NPHP1, SLITRK3, ZNF709, TSC22D1, TMEM14A, KRT19P2, TCEAL4, DNAJC10, SLC37A3, USP6NL, TMEM263, MTMR1, RRAGB, DPY19L2P3,
ZFHX3, MBNL2, HOXD9, LRP2BP, CD59, PSAP, MFN1, ANXA7, ZNF695, RCN2, SEPTIN10, CTNNAL1, BOD1, PEX13, CHRNG, SUN1, IGF2BP3, BCL6, MTA3, ARHGAP5, ADAMTS20, UGT1A8, TBC1D9, CRYBA2, TRIM32,
ANGPTL1, SLC25A4, CCN5, SGMS1, FAM81B, KIAA0513, LTA4H, SPAG17, TENT4A, KCTD7, ZNF664, DNAAF6, YY2, SAMD8, C1orf56, MAGEE2, SELENOS, CHRM1, PTPN4, SPTBN1, TUBB2A, SNORD114-3, B4GALT4, LRRC1, DCUN1D1,
FAM177A1, PSG5, POMGNT1, DIPK1A, OR7C1, FYB2, TOP6BL, LRP6, RGS2, VPS50, AMFR, RRAS2, PLEKHA5, TMEM41B, PPT2, PCDHAC2, MID1, PGRMC1, HYKK, ATP7A, PFKM, CGRRF1, CEND1, FGF7, DUSP19,
STARD10, CLCN3, TRAK2, VEZT, TMTC3, CLCC1, TMEM62, E2F5, PGAP1, WFDC9, ADAM9, PDZD11, ARPP19, REXO2, COPS8, KIF1B, NAT8B, ELF5, CYP11A1, NAMPT, EBF4, C1orf122, SGK1, ZNF827, EPB41L5,
DHX36, PCGF2, PRPF40B, ITGAV, BCL9, ANKRD1, CARMIL1, SMAD1, RYK, HDHD3, DCSTAMP, FLJ25758, CTSV, APOO, AKTIP, NT5DC1, DLG3, PRPS1L1, NR1D2, NGRN, DTNB, KRTAP7-1, SRGAP1, DNASE2, KDM7A,
OSBPL9, PARP12, PARD3, UGGT2, PCDHB11, GCLC, NEDD1, KISS1, RHPN2, MORN5, ATP2C1, CHMP2B, PRPSAP1, SH3PXD2A, PTS, MSANTD3, NCOA7, UBE2U, ID3, RDH11, NMT2, MREG, RGS3, NT5C3B, BMPR2,
FLOT1, MARK1, CRYGB, USP44, CPPED1, CRYZ, MIR22HG, PXYLP1, TRIM37, RAB22A, ETAA1

Gene list: MV411
Human acute myelocytic leukemia cell line. (BRENDA Tissue and Enzyme Source Ontology, BTO_0004479)
